GO term: behavioral fear response
Organism: Danio rerio
Source: Gene Ontology annotations
Aspect: biological process
Evidence codes: IDA direct assay; IGI genetic interaction; IMP mutant phenotype
An acute behavioral change resulting from a perceived external threat.
Identifier: GO:0001662
Synonyms: behavioural fear response
Parent terms: is a behavioral defense response; is a fear response

Genes annotated directly (8):
- fcsk (fucose kinase): acts upstream of or within, IMP PMID:40049660
- tanc2b (tetratricopeptide repeat, ankyrin repeat and coiled-coil containing 2b): acts upstream of or within, IGI with ZFIN:ZDB-GENO-250409-1 PMID:36534563
- znf536 (zinc finger protein 536): acts upstream of or within, IMP PMID:38331943
- lrrtm4l1 (leucine rich repeat transmembrane neuronal 4 like 1): acts upstream of or within, IMP PMID:40183503
- dhcr7 (7-dehydrocholesterol reductase): acts upstream of or within, IMP PMID:38626530
- oxt (oxytocin): involved in, IMP PMID:31358991; IDA PMID:36952426
- oxtrb (oxytocin receptor b): involved in, IDA (part of behavioral fear response) PMID:36952426
- oxtra (oxytocin receptor a): involved in, IDA (part of behavioral fear response) PMID:36952426
